# LONG-OLSEN-DISTELMAIER SYNDROME

Organism: Homo sapiens
Source: Rat Genome Database disease ontology annotations
Evidence codes: IAGP association of genotype and phenotype

This disease is a severe, early-onset disease with multiple system involvement and lethal dilated cardiomyopathy (DCM) as a core clinical feature.

Genes annotated directly (1):
- RRAGC (Ras related GTP binding C): IAGP from ClinVar; IAGP from OMIM; IAGP from ClinVar PMID:25741868

Identifier: DOID:9005710
Synonyms: LNGODS
Parent terms: is a dilated cardiomyopathy; is a syndrome
